Organism: Mus musculus
Source: Gene Ontology annotations
Aspect: biological process
Evidence codes: IBA biological aspect of ancestor; IEA electronic annotation; ISO sequence orthology; ISS sequence or structural similarity

Genes annotated directly (1):
- Ubiad1 (UbiA prenyltransferase domain containing 1): involved in, ISS; IBA; IEA; ISO

GO term: menaquinone biosynthetic process
The chemical reactions and pathways resulting in the formation of any of the menaquinones. Structurally, menaquinones consist of a methylated naphthoquinone ring structure and side chains composed of a variable number of unsaturated isoprenoid residues. Menaquinones that have vitamin K activity and are known as vitamin K2.
Identifier: GO:0009234
Synonyms: menaquinone anabolism; menaquinone biosynthesis; menaquinone formation; menaquinone synthesis; menatetrenone biosynthesis; menatetrenone biosynthetic process
Parent terms: is a menaquinone metabolic process; is a ketone biosynthetic process
